# RNA00887

Organism: Homo sapiens
Source: LncTarD

Negatively regulated targets (2):
- miR-613: Non-small cell lung cancer, ceRNA, cell migration(+);cell invasion(+);apoptosis process(-); PMID 31322230
- MIR206 (microRNA 206): Non-small cell lung cancer, ceRNA, cell migration(+);cell invasion(+);apoptosis process(-); PMID 31322230
